# unsaturated fatty acid biosynthetic process

Organism: Xenopus laevis
Source: Gene Ontology annotations
Aspect: biological process
Evidence codes: IEA electronic annotation

The chemical reactions and pathways resulting in the formation of an unsaturated fatty acid, any fatty acid containing one or more double bonds between carbon atoms.

Genes annotated directly: acts upstream of or within, IEA (13):
- elovl1.S (ELOVL fatty acid elongase 1 S homeolog)
- fads1.S (fatty acid desaturase 1 S homeolog)
- elovl4.S (ELOVL fatty acid elongase 4 S homeolog)
- elovl2.L (ELOVL fatty acid elongase 2 L homeolog)
- fads2.L (fatty acid desaturase 2 L homeolog)
- elovl5.L (ELOVL fatty acid elongase 5 L homeolog)
- elovl2.S (ELOVL fatty acid elongase 2 S homeolog)
- elovl7.S (ELOVL fatty acid elongase 7 S homeolog)
- fads1.L (fatty acid desaturase 1 L homeolog)
- elovl7.L (ELOVL fatty acid elongase 7 L homeolog)
- elovl5.S (ELOVL fatty acid elongase 5 S homeolog)
- elovl1.L (ELOVL fatty acid elongase 1 L homeolog)
- fads2.S (fatty acid desaturase 2 S homeolog)

Further genes annotated to more specific terms (5):
- ptges2.L (prostaglandin E synthase 2 L homeolog)
- ptgs1.S (prostaglandin-endoperoxide synthase 1 S homeolog)
- prxl2b.L (peroxiredoxin like 2B L homeolog)
- ptgs2.S (prostaglandin-endoperoxide synthase 2S homeolog)
- ptgs2.L (prostaglandin-endoperoxide synthase 2 L homeolog)

Identifier: GO:0006636
Synonyms: unsaturated fatty acid anabolism; unsaturated fatty acid biosynthesis; unsaturated fatty acid formation; unsaturated fatty acid synthesis
Parent terms: is a fatty acid biosynthetic process; is a unsaturated fatty acid metabolic process
Child terms with annotated genes: prostanoid biosynthetic process (5)
